Transcription factor: ZKSCAN1 (zinc finger with KRAB and SCAN domains 1)
Organism: Homo sapiens
Source: TFLink, small- and large-scale evidence (part 3 of 3)

Targets, continued:
RASGEF1C, RASGRF1, RASGRP2, RASGRP4, RASIP1, RASL10A, RASL11A, RASL11B, RASSF1, RASSF4, RASSF5, RAVER1, RB1, RBAK, RBAK-RBAKDN, RBBP4, RBBP5, RBBP6, RBBP7, RBBP8NL, RBCK1, RBFA, RBFOX2, RBFOX3, RBIS,
RBL1, RBL2, RBM12, RBM12B, RBM14, RBM15, RBM15B, RBM17, RBM18, RBM19, RBM22, RBM23, RBM25, RBM27, RBM28, RBM3, RBM33, RBM34, RBM38, RBM39, RBM4, RBM42, RBM43, RBM45, RBM48,
RBM4B, RBM5, RBM6, RBM7, RBM8A, RBMS1, RBMX, RBMX2, RBMXL1, RBP5, RBPJ, RBPJL, RBPMS, RBSN, RBX1, RC3H1, RC3H2, RCAN1, RCAN3, RCBTB2, RCC1, RCC2, RCCD1, RCE1, RCHY1,
RCL1, RCN2, RCOR1, RCOR2, RCSD1, RDH10, RDH13, RDH14, RDM1, RDX, RECQL, RECQL4, RECQL5, REDIC1, REEP2, REEP3, REEP6, REL, RELA, RELB, RELCH, RELL1, RELL2, RELN, RELT,
REM2, RENBP, REPS1, RER1, RERE, RERGL, RESF1, REST, RETREG2, RETSAT, REV1, REV3L, REX1BD, REXO1, REXO2, REXO4, REXO5, RFC1, RFC2, RFC3, RFC5, RFESD, RFFL, RFK, RFLNA,
RFNG, RFT1, RFTN1, RFWD3, RFX1, RFX2, RFX3, RFXANK, RFXAP, RGL1, RGL2, RGL3, RGP1, RGS10, RGS12, RGS14, RGS16, RGS18, RGS19, RGS2, RGS5, RGS9, RGS9BP, RHAG, RHBDD1,
RHBDD2, RHBDD3, RHBDF1, RHBDF2, RHBDL1, RHBDL3, RHCE, RHD, RHEB, RHOB, RHOBTB3, RHOC, RHOD, RHOF, RHOG, RHOQ, RHOT1, RHOT2, RHPN1, RHPN2, RIBC1, RIC1, RIC8A, RIC8B, RICTOR,
RIDA, RIF1, RILP, RILPL1, RILPL2, RIMBP3, RIMOC1, RIMS3, RIN1, RIN2, RING1, RINT1, RIOK1, RIOK2, RIOX1, RIOX2, RIPK1, RIPK2, RIPK4, RIPOR1, RIPOR3, RIT1, RITA1, RLF, RMC1,
RMDN1, RMDN3, RMI1, RMI2, RMND1, RMND5B, RNASE11, RNASE4, RNASE8, RNASEH1, RNASEH2A, RNASEH2B, RNASEK, RNASEK-C17orf49, RNASEL, RND1, RND2, RNF103, RNF11, RNF111, RNF112, RNF113A, RNF114, RNF115, RNF121,
RNF122, RNF126, RNF13, RNF130, RNF138, RNF139, RNF14, RNF141, RNF144A, RNF145, RNF146, RNF149, RNF150, RNF151, RNF157, RNF166, RNF167, RNF168, RNF169, RNF170, RNF181, RNF182, RNF185, RNF186, RNF187,
RNF19A, RNF19B, RNF2, RNF20, RNF207, RNF208, RNF213, RNF214, RNF215, RNF216, RNF217, RNF220, RNF224, RNF225, RNF227, RNF24, RNF26, RNF32, RNF34, RNF38, RNF4, RNF40, RNF41, RNF43, RNF44,
RNF5, RNF6, RNF7, RNF8, RNFT1, RNFT2, RNH1, RNMT, RNPEPL1, RNPS1, RO60, ROBO3, ROBO4, ROCK1, ROCK2, ROGDI, ROM1, ROMO1, ROPN1L, ROR2, RORC, RP1L1, RP2, RP9, RPA1,
RPA2, RPA3, RPAIN, RPAP1, RPAP2, RPE, RPEL1, RPF2, RPGR, RPGRIP1L, RPIA, RPL10, RPL10A, RPL11, RPL12, RPL13, RPL13A, RPL14, RPL15, RPL17-C18orf32, RPL18, RPL18A, RPL19, RPL22, RPL22L1,
RPL23, RPL23A, RPL24, RPL26, RPL27, RPL27A, RPL28, RPL29, RPL3, RPL30, RPL31, RPL32, RPL34, RPL35, RPL35A, RPL36, RPL36A, RPL36A-HNRNPH2, RPL36AL, RPL37, RPL37A, RPL38, RPL39, RPL39L, RPL3L,
RPL41, RPL5, RPL6, RPL7A, RPL7L1, RPL8, RPL9, RPLP0, RPLP1, RPLP2, RPN1, RPN2, RPP14, RPP21, RPP25, RPP25L, RPP38, RPP40, RPRD1A, RPRD1B, RPRD2, RPRM, RPS10, RPS10-NUDT3, RPS11,
RPS12, RPS13, RPS14, RPS15, RPS15A, RPS16, RPS17, RPS18, RPS19, RPS19BP1, RPS2, RPS20, RPS21, RPS24, RPS25, RPS27, RPS27L, RPS28, RPS3, RPS3A, RPS4X, RPS5, RPS6, RPS6KA1, RPS6KA4,
RPS6KA5, RPS6KB1, RPS6KB2, RPS6KC1, RPS6KL1, RPS7, RPS8, RPS9, RPSA, RPTOR, RPUSD1, RPUSD2, RPUSD4, RRAD, RRAGA, RRAGC, RRAS, RRBP1, RREB1, RRM1, RRM2, RRM2B, RRN3, RRP1, RRP12,
RRP15, RRP1B, RRP36, RRP7A, RRP8, RRP9, RRS1, RSAD1, RSAD2, RSBN1, RSBN1L, RSF1, RSL1D1, RSL24D1, RSPH1, RSPH14, RSPH3, RSPH6A, RSPRY1, RSRC1, RSRC2, RSRP1, RSU1, RTBDN, RTCA,
RTEL1, RTEL1-TNFRSF6B, RTF2, RTKN, RTKN2, RTL1, RTL10, RTL8A, RTL8C, RTN2, RTN3, RTN4, RTN4IP1, RTN4R, RTN4RL2, RTRAF, RTTN, RUBCN, RUFY1, RUFY2, RUFY4, RUMY1, RUNDC1, RUNX1, RUNX1T1,
RUNX3, RUSC2, RUSF1, RUVBL1, RUVBL2, RWDD1, RWDD2A, RWDD2B, RWDD3, RWDD4, RXFP3, RXRA, RXRB, RXYLT1, RYBP, RYK, RYR1, S100A1, S100A11, S100A14, S100A16, S100A2, S100A9, S100PBP, S100Z,
S1PR2, S1PR4, S1PR5, SAAL1, SAC3D1, SACK1A, SACK1C, SACK1D, SACK1E, SACK1F, SACK1G, SACK1H, SACM1L, SAE1, SAFB, SAFB2, SALL1, SAMD10, SAMD11, SAMD13, SAMD14, SAMD3, SAMD4A, SAMD4B, SAMD8,
SAMHD1, SAMM50, SAMTOR, SANBR, SAP130, SAP18, SAP30, SAP30BP, SAPCD2, SAR1A, SAR1B, SARAF, SARDH, SARS1, SARS2, SART1, SART3, SASH1, SASS6, SAT1, SAT2, SATB2, SAV1, SAXO1, SAXO2,
SAXO4, SAYSD1, SBDS, SBF2, SBK3, SBNO1, SBNO2, SCAF1, SCAF11, SCAF4, SCAF8, SCAI, SCAMP1, SCAMP2, SCAMP3, SCAMP4, SCAMP5, SCAND1, SCAND3, SCAP, SCAPER, SCARA5, SCARB1, SCARF2, SCCPDH,
SCD, SCFD1, SCFD2, SCG3, SCG5, SCLT1, SCLY, SCMH1, SCML1, SCML2, SCN1B, SCN4B, SCN5A, SCN8A, SCN9A, SCNM1, SCNN1A, SCNN1G, SCO1, SCO2, SCRIB, SCRN1, SCRN2, SCRN3, SCRT1,
SCRT2, SCYL1, SCYL2, SCYL3, SDAD1, SDC1, SDC3, SDC4, SDCBP, SDCBP2, SDCCAG8, SDE2, SDF2, SDF2L1, SDF4, SDHA, SDHAF1, SDHAF2, SDHAF3, SDHB, SDHD, SDK1, SDR39U1, SDS, SDSL,
SEC11A, SEC13, SEC14L1, SEC14L2, SEC14L4, SEC14L5, SEC16A, SEC22A, SEC22B, SEC22C, SEC23B, SEC23IP, SEC24A, SEC24B, SEC24C, SEC24D, SEC31A, SEC61A1, SEC61A2, SEC61B, SEC62, SEC63, SECISBP2, SECISBP2L, SEH1L,
SEL1L, SEL1L3, SELENBP1, SELENOF, SELENOH, SELENOK, SELENOM, SELENON, SELENOP, SELENOT, SELENOW, SELL, SELPLG, SEM1, SEMA3B, SEMA4A, SEMA4B, SEMA4C, SEMA4D, SEMA4F, SEMA4G, SEMA6B, SEMA6C, SEMA7A, SENP1,
SENP3, SENP3-EIF4A1, SENP5, SENP6, SEPHS1, SEPHS2, SEPSECS, SEPTIN1, SEPTIN10, SEPTIN11, SEPTIN2, SEPTIN4, SEPTIN5, SEPTIN6, SEPTIN7, SEPTIN8, SEPTIN9, SERAC1, SERBP1, SERF2, SERGEF, SERHL2, SERINC1, SERINC4, SERINC5,
SERP1, SERPINA1, SERPINA12, SERPINA3, SERPINA6, SERPINB1, SERPINB6, SERPINB9, SERPIND1, SERPINE1, SERPINF1, SERPINF2, SERPINH1, SERPINI1, SERTAD2, SERTAD3, SESN1, SESN2, SETD1A, SETD1B, SETD2, SETD3, SETD5, SETD6, SETDB1,
SETDB2, SETMAR, SETX, SEZ6, SEZ6L2, SF1, SF3A1, SF3A2, SF3A3, SF3B1, SF3B2, SF3B3, SF3B5, SF3B6, SFI1, SFN, SFPQ, SFR1, SFSWAP, SFT2D1, SFT2D2, SFT2D3, SFTA2, SFTPA1, SFTPC,
SFXN2, SFXN3, SFXN4, SGK1, SGK2, SGK3, SGMS1, SGO1, SGO2, SGPL1, SGPP1, SGSM1, SGSM2, SGSM3, SGTA, SH2B1, SH2B3, SH2D1A, SH2D2A, SH2D3A, SH2D3C, SH2D4A, SH2D4B, SH2D5, SH2D6,
SH3BGR, SH3BGRL2, SH3BGRL3, SH3BP1, SH3BP2, SH3BP4, SH3BP5L, SH3D19, SH3GL1, SH3GL3, SH3GLB1, SH3GLB2, SH3KBP1, SH3PXD2A, SH3PXD2B, SH3RF3, SH3YL1, SHANK1, SHARPIN, SHB, SHC1, SHC2, SHF, SHFL, SHISA4,
SHISA5, SHKBP1, SHLD1, SHLD3, SHPK, SHPRH, SHROOM1, SIAH2, SIDT2, SIGIRR, SIGMAR1, SIK2, SIK3, SIKE1, SIL1, SIN3A, SIN3B, SINHCAF, SIPA1, SIPA1L1, SIPA1L3, SIRAL2, SIRT1, SIRT2, SIRT3,
SIRT4, SIRT5, SIRT6, SIRT7, SIVA1, SIX2, SIX4, SIX5, SKA1, SKA2, SKA3, SKAP2, SKI, SKIC2, SKIC3, SKIC8, SKIDA1, SKIL, SKOR1, SKP1, SKP2, SLAIN2, SLBP, SLC10A3, SLC10A4,
SLC10A7, SLC11A1, SLC12A2, SLC12A4, SLC12A5, SLC12A6, SLC12A9, SLC13A3, SLC13A5, SLC15A4, SLC16A1, SLC16A13, SLC16A5, SLC16A6, SLC17A5, SLC17A7, SLC17A9, SLC18B1, SLC19A1, SLC19A2, SLC1A4, SLC1A5, SLC20A1, SLC20A2, SLC22A11,
SLC22A14, SLC22A15, SLC22A23, SLC22A3, SLC22A4, SLC22A5, SLC22A7, SLC22A8, SLC23A1, SLC24A1, SLC25A1, SLC25A10, SLC25A11, SLC25A12, SLC25A13, SLC25A14, SLC25A15, SLC25A16, SLC25A19, SLC25A20, SLC25A22, SLC25A23, SLC25A25, SLC25A28, SLC25A29,
SLC25A3, SLC25A30, SLC25A32, SLC25A33, SLC25A35, SLC25A36, SLC25A37, SLC25A38, SLC25A39, SLC25A4, SLC25A40, SLC25A42, SLC25A44, SLC25A45, SLC25A46, SLC25A48, SLC25A5, SLC25A51, SLC25A53, SLC25A6, SLC26A1, SLC26A11, SLC26A2, SLC26A5, SLC26A6,
SLC26A8, SLC27A2, SLC27A4, SLC27A5, SLC28A1, SLC29A1, SLC29A2, SLC29A3, SLC29A4, SLC2A1, SLC2A10, SLC2A13, SLC2A14, SLC2A4, SLC2A4RG, SLC2A5, SLC2A6, SLC2A8, SLC30A1, SLC30A10, SLC30A2, SLC30A5, SLC30A6, SLC30A7, SLC30A9,
SLC31A1, SLC31A2, SLC33A1, SLC33A2, SLC34A1, SLC35A3, SLC35A4, SLC35A5, SLC35B1, SLC35B2, SLC35B3, SLC35B4, SLC35D1, SLC35D2, SLC35E1, SLC35E2B, SLC35E3, SLC35E4, SLC35F2, SLC35F3, SLC35F5, SLC35F6, SLC35G1, SLC35G6, SLC35H1,
SLC36A1, SLC36A4, SLC38A1, SLC38A10, SLC38A12, SLC38A2, SLC38A3, SLC38A5, SLC38A6, SLC38A8, SLC39A1, SLC39A11, SLC39A13, SLC39A14, SLC39A3, SLC39A4, SLC39A6, SLC39A7, SLC39A8, SLC39A9, SLC3A2, SLC41A2, SLC41A3, SLC43A1, SLC43A2,
SLC44A1, SLC45A2, SLC45A4, SLC46A3, SLC48A1, SLC49A3, SLC49A4, SLC4A1, SLC4A1AP, SLC4A2, SLC4A7, SLC50A1, SLC51B, SLC52A3, SLC5A10, SLC5A11, SLC5A2, SLC5A3, SLC5A5, SLC60A1, SLC60A2, SLC61A1, SLC66A1, SLC66A2, SLC66A3,
SLC67A1, SLC67A2, SLC68A1, SLC6A13, SLC6A19, SLC6A20, SLC6A4, SLC6A6, SLC6A7, SLC6A9, SLC71A1, SLC71A2, SLC75A1, SLC7A11, SLC7A2, SLC7A4, SLC7A6, SLC7A6OS, SLC7A7, SLC7A8, SLC8A2, SLC9A1, SLC9A2, SLC9A4, SLC9A5,
SLC9A7, SLC9A8, SLC9B1, SLC9D1, SLCO1A2, SLCO3A1, SLCO4A1, SLCO4C1, SLF1, SLFN12, SLFN5, SLIRP, SLITRK5, SLK, SLMAP, SLTM, SLURP1, SLX4, SLX4IP, SLX9, SMAD2, SMAD3, SMAD4, SMAD5, SMAD6,
SMAD7, SMAP1, SMARCA1, SMARCA4, SMARCAD1, SMARCC1, SMARCC2, SMARCD1, SMARCD2, SMARCD3, SMC2, SMC3, SMC4, SMC5, SMCHD1, SMCO1, SMCO4, SMCR8, SMDT1, SMG1, SMG5, SMG6, SMG7, SMG8, SMG9,
SMIM1, SMIM10L2A, SMIM10L2B, SMIM12, SMIM13, SMIM14, SMIM15, SMIM19, SMIM23, SMIM26, SMIM29, SMIM30, SMIM5, SMIM7, SMIM8, SMKR1, SMNDC1, SMOX, SMPD1, SMPD2, SMPD3, SMPD4, SMS, SMTN, SMU1,
SMUG1, SMURF1, SMURF2, SMYD2, SMYD3, SMYD4, SMYD5, SNAI1, SNAI2, SNAI3, SNAP23, SNAP29, SNAP47, SNAPC2, SNAPC3, SNAPC4, SNAPC5, SNAPIN, SNCB, SNCG, SND1, SNF8, SNIP1, SNN, SNPH,
SNRK, SNRNP200, SNRNP25, SNRNP27, SNRNP35, SNRNP40, SNRNP48, SNRNP70, SNRPA, SNRPA1, SNRPB, SNRPB2, SNRPC, SNRPD1, SNRPD2, SNRPE, SNRPF, SNRPG, SNTA1, SNTB2, SNUPN, SNX1, SNX10, SNX11, SNX12,
SNX13, SNX14, SNX15, SNX16, SNX17, SNX18, SNX19, SNX22, SNX24, SNX25, SNX27, SNX29, SNX3, SNX30, SNX32, SNX33, SNX4, SNX5, SNX8, SNX9, SOAT1, SOAT2, SOCS1, SOCS2, SOCS3,
SOCS4, SOCS5, SOCS7, SOD1, SOD2, SOHLH2, SON, SORBS1, SORCS2, SORD, SORL1, SOS1, SOS2, SOST, SOWAHC, SOX12, SOX18, SOX7, SOX9, SP1, SP140L, SP3, SP4, SP5, SP7,
SP8, SPA17, SPACA5, SPACA6, SPACA9, SPACDR, SPAG1, SPAG16, SPAG17, SPAG4, SPAG5, SPAG6, SPAG7, SPAG8, SPAG9, SPART, SPAST, SPATA1, SPATA2, SPATA20, SPATA24, SPATA2L, SPATA33, SPATA4, SPATC1L,
SPATS1, SPATS2, SPC24, SPCS1, SPCS2, SPCS3, SPDEF, SPDL1, SPDYC, SPECC1, SPECC1L, SPEF1, SPEF2, SPEG, SPEN, SPESP1, SPG11, SPG7, SPHK1, SPHK2, SPI1, SPICE1, SPIDR, SPIN1, SPIN2B,
SPINDOC, SPINT2, SPIRE2, SPMAP2L, SPMIP3, SPMIP4, SPMIP8, SPN, SPNS1, SPO11, SPOCD1, SPOP, SPOPL, SPOUT1, SPPL2A, SPPL2B, SPPL3, SPR, SPRED1, SPRED2, SPRED3, SPRING, SPRR2A, SPRTN, SPRY1,
SPRY2, SPRY4, SPRYD3, SPRYD4, SPRYD7, SPSB1, SPSB2, SPTAN1, SPTB, SPTBN1, SPTBN4, SPTLC1, SPTLC2, SPTSSA, SPTY2D1, SQLE, SQSTM1, SRA1, SRARP, SRBD1, SRC, SRCAP, SRCIN1, SRD5A1, SRD5A3,
SREBF1, SREBF2, SREK1, SREK1IP1, SRF, SRFBP1, SRGAP1, SRGAP2, SRGAP3, SRI, SRM, SRP14, SRP19, SRP54, SRP68, SRP72, SRP9, SRPK1, SRPK2, SRPRA, SRRD, SRRM1, SRRM2, SRRM3, SRRM4,
SRRM5, SRRT, SRSF1, SRSF10, SRSF11, SRSF2, SRSF3, SRSF4, SRSF5, SRSF6, SRSF7, SRSF8, SRSF9, SRXN1, SS18, SS18L1, SS18L2, SSB, SSBP1, SSBP4, SSC5D, SSH1, SSH2, SSMEM1, SSNA1,
SSR1, SSR3, SSR4, SSRP1, SSTR3, SSTR5, SSU72, SSX2IP, ST13, ST20, ST3GAL1, ST3GAL2, ST3GAL3, ST6GAL1, ST6GALNAC1, ST6GALNAC4, ST7, ST7L, STAB2, STAG1, STAG2, STAG3, STAM, STAM2, STAMBP,
STAP2, STAR, STARD10, STARD3, STARD3NL, STARD4, STARD6, STARD7, STARD9, STAT1, STAT2, STAT3, STAT5A, STAT5B, STAT6, STAU1, STAU2, STBD1, STC2, STEAP1, STEAP1B, STEAP3, STEEP1, STIL, STIM2,
STIMATE, STIMATE-MUSTN1, STK10, STK11, STK11IP, STK16, STK17A, STK17B, STK25, STK26, STK3, STK32B, STK32C, STK35, STK36, STK38, STK4, STK40, STKLD1, STMN1, STMN3, STMP1, STN1, STOM, STOML1,
STOML2, STON2, STOX1, STPG1, STPG3, STRADA, STRAP, STRBP, STRIP2, STRN, STRN3, STRN4, STT3A, STT3B, STUB1, STUM, STX10, STX12, STX16, STX16-NPEPL1, STX18, STX1A, STX2, STX3, STX6,
STXBP1, STXBP2, STXBP3, STXBP4, STXBP5, STYXL1, SUCLA2, SUCLG2, SUDS3, SUFU, SUGCT, SUGP1, SUGP2, SUGT1, SULF2, SULT2A1, SULT2B1, SULT6B1, SUMF1, SUMF2, SUMO1, SUMO2, SUMO3, SUN2, SUPT16H,
SUPT3H, SUPT4H1, SUPT5H, SUPT6H, SUPT7L, SUPV3L1, SURF1, SURF2, SURF4, SURF6, SUSD1, SUSD3, SUSD4, SUSD6, SUV39H2, SUZ12, SVBP, SVIL, SVIP, SVOP, SWAP70, SWI5, SWSAP1, SWT1, SYAP1,
SYCE2, SYCE3, SYCN, SYCP2, SYCP2L, SYDE2, SYF2, SYK, SYMPK, SYN1, SYNC, SYNCRIP, SYNGAP1, SYNGR2, SYNGR3, SYNGR4, SYNJ1, SYNJ2, SYNRG, SYP, SYPL1, SYS1-DBNDD2, SYT10, SYT14, SYT16,
SYT17, SYT7, SYT8, SYTL1, SYVN1, SZRD1, SZT2, TAB1, TAB2, TAB3, TAC4, TACC3, TACO1, TACR1, TADA1, TADA2B, TADA3, TAF10, TAF11, TAF12, TAF13, TAF1A, TAF1B, TAF1C, TAF1D,
TAF2, TAF3, TAF4, TAF5, TAF5L, TAF6, TAF6L, TAF7, TAF8, TAF9, TAF9B, TAFA1, TAFA2, TAFA3, TAFAZZIN, TAGLN, TAGLN2, TAL1, TALDO1, TAMM41, TANC1, TANGO2, TANGO6, TAOK1, TAOK2,
TAOK3, TAP1, TAP2, TAPBP, TAPBPL, TARBP1, TARBP2, TARS1, TARS2, TARS3, TAS1R1, TAS1R3, TAS2R14, TASOR, TASOR2, TATDN3, TAX1BP3, TBC1D10B, TBC1D10C, TBC1D12, TBC1D13, TBC1D14, TBC1D15, TBC1D16, TBC1D17,
TBC1D19, TBC1D2, TBC1D20, TBC1D21, TBC1D22A, TBC1D22B, TBC1D23, TBC1D24, TBC1D25, TBC1D31, TBC1D4, TBC1D7, TBC1D8, TBC1D9, TBC1D9B, TBCA, TBCC, TBCCD1, TBCD, TBCE, TBCEL, TBK1, TBL1X, TBL2, TBL3,
TBP, TBPL1, TBX1, TBX10, TBX18, TBX2, TBX21, TBX3, TBX4, TBX6, TBXA2R, TBXAS1, TCAIM, TCAP, TCEA1, TCEA2, TCEAL9, TCEANC, TCEANC2, TCERG1, TCF12, TCF15, TCF19, TCF20, TCF25,
TCF3, TCF7, TCF7L1, TCFL5, TCHP, TCIRG1, TCN2, TCOF1, TCP1, TCP11L1, TCP11L2, TCTA, TCTN1, TCTN2, TCTN3, TDG, TDP1, TDP2, TDRD7, TDRKH, TEAD1, TEAD2, TEAD3, TEC, TECPR2,
TECR, TEDC1, TEDC2, TEF, TEFM, TEKT5, TELO2, TEN1, TENT2, TENT4A, TENT4B, TENT5A, TENT5B, TEPSIN, TERF1, TERF2, TERF2IP, TESC, TESK1, TESK2, TESMIN, TESPA1, TET1, TET3, TEX10,
TEX14, TEX15, TEX19, TEX2, TEX22, TEX261, TEX30, TEX38, TEX46, TEX48, TEX53, TF, TFAM, TFAP2A, TFAP4, TFB1M, TFB2M, TFCP2, TFDP1, TFDP2, TFE3, TFEB, TFEC, TFG, TFIP11,
TFPT, TFR2, TFRC, TGFA, TGFB1, TGFB3, TGFBR2, TGFBR3, TGFBRAP1, TGIF1, TGIF2, TGIF2-RAB5IF, TGM2, TGOLN2, TGS1, TH, THADA, THAP1, THAP11, THAP12, THAP4, THAP5, THAP6, THAP7, THAP8,
THAP9, THBD, THBS1, THBS3, THEM4, THEM6, THNSL1, THOC1, THOC2, THOC6, THOP1, THRAP3, THRB, THRSP, THSD4, THSD8, THTPA, THUMPD1, THUMPD2, THUMPD3, THYN1, TIA1, TIAL1, TICAM1, TICAM2,
TICRR, TIFA, TIGAR, TIGD1, TIGD2, TIGD3, TIGD4, TIGD5, TIGD6, TIGD7, TIMCC, TIMM10, TIMM10B, TIMM13, TIMM17A, TIMM17B, TIMM21, TIMM22, TIMM29, TIMM44, TIMM50, TIMM8B, TIMM9, TIMMDC1, TIMP1,
TIMP2, TINCR, TINF2, TIPARP, TIPE1, TIPE2, TIPIN, TIPRL, TJAP1, TJP1, TJP3, TK1, TK2, TKFC, TKT, TLCD1, TLCD2, TLCD3B, TLCD4, TLCD4-RWDD3, TLCD5, TLE1, TLE2, TLE3, TLE4,
TLE5, TLE6, TLE7, TLL2, TLN1, TLN2, TLNRD1, TLR5, TLX3, TM2D2, TM2D3, TM4SF1, TM4SF19, TM4SF5, TM6SF1, TM7SF2, TM7SF3, TM9SF1, TM9SF3, TM9SF4, TMA16, TMBIM1, TMBIM4, TMBIM6, TMC4,
TMC6, TMC7, TMC8, TMCC1, TMCC2, TMCC3, TMCO1, TMCO4, TMCO6, TMED1, TMED10, TMED2, TMED4, TMED5, TMED7, TMED9, TMEM101, TMEM106B, TMEM106C, TMEM107, TMEM11, TMEM114, TMEM115, TMEM116, TMEM120A,
TMEM120B, TMEM121, TMEM126A, TMEM126B, TMEM127, TMEM128, TMEM129, TMEM131, TMEM131L, TMEM132A, TMEM134, TMEM135, TMEM138, TMEM140, TMEM141, TMEM143, TMEM144, TMEM145, TMEM147, TMEM14A, TMEM14B, TMEM14C, TMEM150A, TMEM150B, TMEM151B,
TMEM164, TMEM165, TMEM167B, TMEM168, TMEM169, TMEM17, TMEM170A, TMEM170B, TMEM175, TMEM177, TMEM179B, TMEM18, TMEM181, TMEM182, TMEM183A, TMEM184B, TMEM184C, TMEM185B, TMEM186, TMEM187, TMEM191C, TMEM198, TMEM200A, TMEM200B, TMEM201,
TMEM203, TMEM205, TMEM208, TMEM209, TMEM214, TMEM217, TMEM221, TMEM222, TMEM223, TMEM229B, TMEM230, TMEM231, TMEM232, TMEM234, TMEM237, TMEM238, TMEM238L, TMEM242, TMEM245, TMEM247, TMEM248, TMEM25, TMEM250, TMEM254, TMEM256,
TMEM256-PLSCR3, TMEM258, TMEM259, TMEM263, TMEM267, TMEM268, TMEM272, TMEM33, TMEM35B, TMEM37, TMEM38A, TMEM39A, TMEM41A, TMEM41B, TMEM43, TMEM44, TMEM45A, TMEM50B, TMEM51, TMEM52, TMEM53, TMEM54, TMEM59, TMEM60, TMEM62,
TMEM63A, TMEM63B, TMEM64, TMEM65, TMEM68, TMEM69, TMEM70, TMEM72, TMEM74B, TMEM79, TMEM80, TMEM82, TMEM86B, TMEM87B, TMEM91, TMEM94, TMEM97, TMEM98, TMEM9B, TMF1, TMIE, TMIGD2, TMPO, TMPPE, TMPRSS3,
TMSB10, TMSB4X, TMT1A, TMTC2, TMTC3, TMTC4, TMUB1, TMUB2, TMX2, TMX3, TMX4, TNFAIP1, TNFAIP2, TNFAIP3, TNFAIP8, TNFRSF10A, TNFRSF10B, TNFRSF10C, TNFRSF10D, TNFRSF12A, TNFRSF18, TNFRSF19, TNFRSF1A, TNFRSF1B, TNFRSF21,
TNFRSF25, TNFRSF6B, TNFRSF8, TNFSF11, TNFSF9, TNIK, TNIP1, TNIP2, TNK2, TNKS, TNKS2, TNNC1, TNNC2, TNNI2, TNNI3, TNNI3K, TNNT1, TNNT2, TNPO1, TNPO2, TNPO3, TNRC18, TNRC6A, TNRC6C, TNS1,
TNS2, TNS4, TOB1, TOB2, TOE1, TOGARAM1, TOLLIP, TOM1L2, TOMM20, TOMM20L, TOMM22, TOMM34, TOMM40, TOMM40L, TOMM5, TOMM6, TOMM7, TONSL, TOP1, TOP1MT, TOP2A, TOP2B, TOP3A, TOP3B, TOP6BL,
TOPBP1, TOR1A, TOR1AIP1, TOR1AIP2, TOR1B, TOR2A, TOR3A, TOR4A, TOX, TOX4, TP53, TP53BP1, TP53BP2, TP53I11, TP53I3, TP53INP1, TP53INP2, TP73, TPCN1, TPCN2, TPD52, TPD52L1, TPD52L2, TPGS1, TPGS2,
TPH2, TPI1, TPK1, TPM1, TPM2, TPM4, TPMT, TPP1, TPP2, TPPP3, TPR, TPRA1, TPRG1L, TPRKB, TPRN, TPRX1, TPST1, TPT1, TPX2, TRA2A, TRA2B, TRABD, TRABD2A, TRABD2B, TRADD,
TRAF2, TRAF4, TRAF6, TRAF7, TRAFD1, TRAK1, TRAK2, TRAM1, TRAM2, TRAP1, TRAPPC1, TRAPPC10, TRAPPC11, TRAPPC12, TRAPPC13, TRAPPC14, TRAPPC2, TRAPPC2B, TRAPPC2L, TRAPPC3, TRAPPC4, TRAPPC5, TRAPPC6A, TRAPPC6B, TRAPPC8,
TRAPPC9, TREML1, TRERF1, TREX1, TREX2, TRGV1, TRGV2, TRGV5, TRIAP1, TRIB1, TRIB2, TRIB3, TRIM11, TRIM14, TRIM21, TRIM24, TRIM25, TRIM26, TRIM27, TRIM28, TRIM29, TRIM3, TRIM32, TRIM33, TRIM35,
TRIM37, TRIM39, TRIM4, TRIM40, TRIM41, TRIM44, TRIM46, TRIM47, TRIM52, TRIM56, TRIM58, TRIM6-TRIM34, TRIM62, TRIM65, TRIM66, TRIM67, TRIM69, TRIM7, TRIM71, TRIM8, TRIO, TRIP10, TRIP11, TRIP13, TRIP4,
TRIP6, TRIR, TRIT1, TRMO, TRMT1, TRMT10A, TRMT10C, TRMT11, TRMT112, TRMT13, TRMT1L, TRMT2A, TRMT2B, TRMT44, TRMT5, TRMT6, TRMT61A, TRMT61B, TRNAU1AP, TRNP1, TRNT1, TROAP, TRPA1, TRPC4AP, TRPM4,
TRPM5, TRPM7, TRPT1, TRPV2, TRPV3, TRPV6, TRUB1, TRUB2, TSC2, TSC22D1, TSC22D2, TSC22D4, TSEN15, TSEN2, TSEN34, TSEN54, TSFM, TSG101, TSGA10, TSHZ1, TSHZ2, TSKS, TSKU, TSLIG1, TSLIG2,
TSLIG3A, TSLIG3B, TSLIG3C, TSN, TSNARE1, TSNAX, TSNAX-DISC1, TSNAXIP1, TSPAN1, TSPAN10, TSPAN12, TSPAN13, TSPAN14, TSPAN17, TSPAN31, TSPAN32, TSPAN4, TSPAN8, TSPO2, TSPOAP1, TSPYL1, TSR1, TSR2, TSR3, TSSC4,
TSSK3, TSSK6, TST, TSTD2, TTC1, TTC13, TTC14, TTC16, TTC17, TTC19, TTC21A, TTC21B, TTC24, TTC27, TTC3, TTC31, TTC32, TTC33, TTC38, TTC39A, TTC4, TTC5, TTC6, TTC7A, TTC7B,
TTC9C, TTF1, TTF2, TTI1, TTI2, TTL, TTLL1, TTLL11, TTLL12, TTLL13, TTLL3, TTLL4, TTLL5, TTLL6, TTPAL, TTYH2, TTYH3, TUBA1A, TUBA1B, TUBA1C, TUBA4A, TUBB, TUBB2A, TUBB4A, TUBB4B,
TUBB6, TUBB8, TUBD1, TUBE1, TUBG1, TUBG2, TUBGCP3, TUBGCP4, TUBGCP5, TUBGCP6, TUFM, TUFT1, TULP1, TULP2, TULP3, TULP4, TUSC2, TUT1, TUT4, TUT7, TVP23B, TVP23C, TWF1, TWF2, TWNK,
TXLNA, TXLNG, TXN, TXNDC11, TXNDC12, TXNDC17, TXNDC2, TXNDC5, TXNDC9, TXNIP, TXNL1, TXNL4A, TXNRD1, TXNRD2, TXNRD3, TYK2, TYMP, TYMS, TYRO3, TYROBP, TYSND1, TYW1B, TYW3, TYW5, TZMP1,
U2AF1L4, U2AF2, U2SURP, UAP1, UBA1, UBA2, UBA3, UBA52, UBA6, UBAC1, UBAC2, UBALD1, UBALD2, UBAP1, UBAP1L, UBAP2, UBAP2L, UBASH3B, UBB, UBC, UBE2A, UBE2B, UBE2D1, UBE2D2, UBE2D3,
UBE2D4, UBE2E1, UBE2E3, UBE2F, UBE2F-SCLY, UBE2G1, UBE2G2, UBE2H, UBE2I, UBE2J1, UBE2J2, UBE2K, UBE2L3, UBE2L5, UBE2L6, UBE2M, UBE2N, UBE2O, UBE2Q1, UBE2Q2, UBE2QL1, UBE2R2, UBE2S, UBE2T, UBE2V1,
UBE2V2, UBE2W, UBE2Z, UBE3A, UBE3B, UBE3C, UBE3D, UBE4A, UBE4B, UBFD1, UBIAD1, UBL3, UBL4A, UBL5, UBL7, UBN1, UBOX5, UBP1, UBQLN1, UBQLN4, UBR1, UBR2, UBR3, UBR4, UBR5,
UBR7, UBTD1, UBTF, UBXN1, UBXN10, UBXN2A, UBXN2B, UBXN4, UBXN6, UBXN7, UCHL1, UCHL3, UCHL5, UCK1, UCK2, UCKL1, UCP2, UCP3, UEVLD, UFD1, UFL1, UFSP1, UFSP2, UGCG, UGDH,
UGGT1, UGGT2, UGP2, UGT1A5, UHRF2, UIMC1, ULBP1, ULBP2, ULK1, ULK3, ULK4, UMAD1, UMPS, UNC119, UNC119B, UNC13A, UNC13D, UNC45A, UNC45B, UNC50, UNC5A, UNC5B, UNC5CL, UNC79, UNC93A,
UNC93B1, UNG, UNK, UNKL, UPF1, UPF2, UPF3A, UPK2, UPK3A, UPP1, UPP2, UPRT, UQCC1, UQCC2, UQCC3, UQCC4, UQCC5, UQCC6, UQCR10, UQCR11, UQCRB, UQCRC1, UQCRC2, UQCRH, UQCRQ,
URB1, URB2, URGCP, UROD, UROS, USE1, USF1, USF2, USF3, USH1G, USHBP1, USO1, USP1, USP10, USP11, USP12, USP14, USP15, USP16, USP18, USP19, USP2, USP20, USP21, USP22,
USP24, USP25, USP27X, USP28, USP3, USP30, USP31, USP32, USP34, USP35, USP36, USP37, USP38, USP39, USP4, USP40, USP42, USP43, USP45, USP46, USP48, USP49, USP5, USP53, USP54,
USP6NL, USP7, USP8, USP9X, USPL1, UTP11, UTP14A, UTP15, UTP18, UTP23, UTP25, UTP3, UTP4, UTP6, UTRN, UVRAG, UVSSA, UXS1, UXT, VAC14, VAMP1, VAMP2, VAMP3, VAMP4, VAMP5,
VAMP7, VAMP8, VANGL1, VANGL2, VAPA, VAPB, VARS1, VARS2, VASN, VASP, VAV1, VAV2, VAX2, VCF1, VCF2, VCP, VCPIP1, VCPKMT, VDAC1, VDAC2, VDAC3, VDR, VEGFA, VEZF1, VEZT,
VGF, VGLL4, VHL, VIL1, VILL, VIPAS39, VIPR2, VIRMA, VMA12, VMA22, VMAC, VMO1, VMP1, VNN3P, VOPP1, VPS11, VPS13A, VPS13B, VPS13C, VPS13D, VPS16, VPS18, VPS25, VPS26B, VPS26C,
VPS28, VPS29, VPS33A, VPS33B, VPS35, VPS35L, VPS36, VPS37A, VPS37B, VPS37C, VPS37D, VPS41, VPS45, VPS4A, VPS4B, VPS50, VPS51, VPS52, VPS53, VPS54, VPS72, VPS8, VPS9D1, VRK1, VRK2,
VRK3, VRTN, VSIG10, VSIG10L, VSIR, VSNL1, VSTM2L, VSTM4, VSX2, VTA1, VTI1A, VTI1B, VWA1, VWA7, VWA8, VWCE, VWDE, WAC, WAPL, WARS1, WARS2, WAS, WASF2, WASHC3, WASHC5,
WASL, WBP1, WBP2, WBP4, WDCP, WDFY1, WDFY2, WDHD1, WDPCP, WDR1, WDR11, WDR12, WDR18, WDR20, WDR24, WDR25, WDR27, WDR3, WDR31, WDR33, WDR35, WDR36, WDR37, WDR38, WDR4,
WDR43, WDR45, WDR45B, WDR46, WDR47, WDR48, WDR53, WDR54, WDR55, WDR59, WDR5B, WDR6, WDR62, WDR7, WDR70, WDR73, WDR74, WDR75, WDR76, WDR77, WDR81, WDR82, WDR86, WDR87, WDR89,
WDR90, WDR91, WDR93, WDR97, WDSUB1, WDTC1, WEE1, WFDC2, WFDC3, WFIKKN1, WFS1, WHAMM, WHR1, WHRN, WIPF2, WIPF3, WIPI1, WIPI2, WIZ, WNK1, WNK4, WNT1, WNT10A, WNT2B, WNT3A,
WNT5A, WNT7A, WNT7B, WRAP53, WRN, WRNIP1, WSB1, WSB2, WSCD2, WT1, WTAP, WWC1, WWC2, WWOX, WWP1, WWP2, XAB2, XBP1, XK, XKR9, XPA, XPNPEP1, XPNPEP3, XPO1, XPO5,
XPO6, XPO7, XPOT, XPR1, XRCC1, XRCC2, XRCC4, XRCC6, XRN1, XRN2, XRRA1, XTBD1, XXYLT1, XYLB, XYLT2, YAE1, YAF2, YAP1, YARS1, YARS2, YBEY, YBX1, YBX2, YBX3, YDJC,
YEATS2, YEATS4, YES1, YIF1A, YIF1B, YIPF1, YIPF2, YIPF3, YIPF4, YIPF7, YJU2, YJU2B, YKT6, YLPM1, YME1L1, YOD1, YPEL1, YPEL2, YPEL4, YPEL5, YRDC, YTHDC1, YTHDC2, YTHDF1, YTHDF2,
YTHDF3, YWHAB, YWHAE, YWHAG, YWHAH, YWHAQ, YWHAZ, YY1, YY1AP1, ZAP70, ZAR1L, ZBED11, ZBED4, ZBED5, ZBED6, ZBED8, ZBED8L, ZBTB1, ZBTB11, ZBTB12, ZBTB14, ZBTB17, ZBTB18, ZBTB2, ZBTB21,
ZBTB22, ZBTB24, ZBTB25, ZBTB26, ZBTB3, ZBTB32, ZBTB33, ZBTB34, ZBTB35, ZBTB37, ZBTB38, ZBTB4, ZBTB40, ZBTB41, ZBTB42, ZBTB43, ZBTB45, ZBTB46, ZBTB47, ZBTB48, ZBTB49, ZBTB5, ZBTB6, ZBTB7A, ZBTB7B,
ZC2HC1C, ZC3H10, ZC3H11A, ZC3H11D, ZC3H12A, ZC3H12C, ZC3H12D, ZC3H13, ZC3H14, ZC3H15, ZC3H18, ZC3H3, ZC3H4, ZC3H6, ZC3H7A, ZC3H7B, ZC3H8, ZC3HAV1, ZC3HC1, ZC4H2, ZCCHC10, ZCCHC12, ZCCHC14, ZCCHC17, ZCCHC2,
ZCCHC24, ZCCHC4, ZCCHC7, ZCCHC8, ZCCHC9, ZCRB1, ZCWPW1, ZCWPW2, ZDHHC1, ZDHHC12, ZDHHC14, ZDHHC16, ZDHHC17, ZDHHC18, ZDHHC2, ZDHHC23, ZDHHC24, ZDHHC3, ZDHHC4, ZDHHC5, ZDHHC6, ZDHHC7, ZDHHC8, ZDHHC9, ZEB1,
ZEB2, ZER1, ZFAND1, ZFAND2A, ZFAND2B, ZFAND3, ZFAND4, ZFAND5, ZFAND6, ZFAT, ZFHX2, ZFP1, ZFP14, ZFP3, ZFP30, ZFP36, ZFP36L1, ZFP36L2, ZFP37, ZFP62, ZFP69, ZFP69B, ZFP90, ZFP91, ZFP91-CNTF,
ZFPL1, ZFPM1, ZFPM2, ZFR, ZFTA, ZFTRAF1, ZFX, ZFYVE1, ZFYVE16, ZFYVE19, ZFYVE21, ZFYVE26, ZFYVE27, ZFYVE28, ZFYVE9, ZGLP1, ZGPAT, ZGRF1, ZHX1-C8orf76, ZHX2, ZHX3, ZIC2, ZIM2, ZKSCAN1, ZKSCAN2,
ZKSCAN3, ZKSCAN4, ZKSCAN5, ZKSCAN8, ZMAT1, ZMAT3, ZMAT5, ZMIZ1, ZMPSTE24, ZMYM4, ZMYM5, ZMYM6, ZMYND12, ZMYND19, ZMYND8, ZNF10, ZNF100, ZNF101, ZNF106, ZNF107, ZNF12, ZNF121, ZNF133, ZNF134, ZNF136,
ZNF138, ZNF142, ZNF146, ZNF148, ZNF16, ZNF160, ZNF165, ZNF169, ZNF174, ZNF175, ZNF177, ZNF18, ZNF180, ZNF181, ZNF182, ZNF184, ZNF189, ZNF19, ZNF195, ZNF197, ZNF2, ZNF20, ZNF202, ZNF205, ZNF207,
ZNF212, ZNF213, ZNF215, ZNF219, ZNF221, ZNF224, ZNF227, ZNF230, ZNF232, ZNF234, ZNF236, ZNF239, ZNF25, ZNF250, ZNF253, ZNF26, ZNF260, ZNF263, ZNF264, ZNF266, ZNF268, ZNF274, ZNF276, ZNF277, ZNF280A,
ZNF280B, ZNF280C, ZNF280D, ZNF281, ZNF282, ZNF284, ZNF286A, ZNF286B, ZNF292, ZNF296, ZNF3, ZNF30, ZNF300, ZNF304, ZNF316, ZNF318, ZNF319, ZNF32, ZNF321P, ZNF322, ZNF324, ZNF324B, ZNF326, ZNF329, ZNF333,
ZNF335, ZNF337, ZNF33A, ZNF33B, ZNF34, ZNF343, ZNF345, ZNF346, ZNF35, ZNF350, ZNF354A, ZNF354B, ZNF362, ZNF367, ZNF37A, ZNF384, ZNF385A, ZNF391, ZNF394, ZNF395, ZNF396, ZNF397, ZNF398, ZNF404, ZNF407,
ZNF408, ZNF41, ZNF410, ZNF414, ZNF423, ZNF425, ZNF426, ZNF428, ZNF432, ZNF436, ZNF438, ZNF44, ZNF440, ZNF441, ZNF442, ZNF443, ZNF444, ZNF445, ZNF446, ZNF449, ZNF45, ZNF451, ZNF460, ZNF461, ZNF467,
ZNF470, ZNF473, ZNF48, ZNF483, ZNF484, ZNF485, ZNF487, ZNF490, ZNF491, ZNF496, ZNF497, ZNF500, ZNF501, ZNF502, ZNF507, ZNF510, ZNF511, ZNF511-PRAP1, ZNF512, ZNF512B, ZNF513, ZNF514, ZNF516, ZNF517, ZNF518A,
ZNF521, ZNF524, ZNF526, ZNF527, ZNF528, ZNF530, ZNF536, ZNF540, ZNF543, ZNF547, ZNF548, ZNF549, ZNF551, ZNF552, ZNF554, ZNF555, ZNF558, ZNF561, ZNF562, ZNF564, ZNF566, ZNF567, ZNF569, ZNF57, ZNF570,
ZNF571, ZNF572, ZNF576, ZNF579, ZNF580, ZNF581, ZNF582, ZNF584, ZNF585A, ZNF585B, ZNF586, ZNF587B, ZNF589, ZNF592, ZNF593, ZNF594, ZNF595, ZNF598, ZNF600, ZNF607, ZNF609, ZNF611, ZNF613, ZNF614, ZNF615,
ZNF616, ZNF619, ZNF621, ZNF622, ZNF623, ZNF627, ZNF628, ZNF629, ZNF638, ZNF639, ZNF641, ZNF644, ZNF646, ZNF649, ZNF652, ZNF653, ZNF655, ZNF664, ZNF665, ZNF668, ZNF669, ZNF670, ZNF670-ZNF695, ZNF672, ZNF674,
ZNF675, ZNF678, ZNF681, ZNF684, ZNF687, ZNF689, ZNF69, ZNF691, ZNF692, ZNF695, ZNF696, ZNF697, ZNF699, ZNF7, ZNF70, ZNF700, ZNF704, ZNF706, ZNF707, ZNF709, ZNF710, ZNF713, ZNF714, ZNF718, ZNF721,
ZNF736, ZNF74, ZNF740, ZNF746, ZNF747, ZNF749, ZNF75A, ZNF75D, ZNF76, ZNF763, ZNF764, ZNF766, ZNF768, ZNF77, ZNF770, ZNF771, ZNF772, ZNF775, ZNF776, ZNF778, ZNF780A, ZNF781, ZNF783, ZNF784, ZNF785,
ZNF786, ZNF787, ZNF788P, ZNF789, ZNF79, ZNF791, ZNF792, ZNF799, ZNF8, ZNF800, ZNF805, ZNF808, ZNF81, ZNF816, ZNF821, ZNF823, ZNF827, ZNF829, ZNF83, ZNF830, ZNF835, ZNF837, ZNF839, ZNF84, ZNF841,
ZNF843, ZNF846, ZNF850, ZNF852, ZNF860, ZNF862, ZNF865, ZNF879, ZNF891, ZNFX1, ZNHIT1, ZNHIT2, ZNHIT3, ZNHIT6, ZNRD2, ZNRF1, ZNRF2, ZNRF3, ZP3, ZPR1, ZRANB2, ZRANB3, ZRSR2, ZSCAN10, ZSCAN12,
ZSCAN16, ZSCAN2, ZSCAN20, ZSCAN21, ZSCAN22, ZSCAN25, ZSCAN26, ZSCAN29, ZSCAN30, ZSCAN31, ZSCAN32, ZSCAN5A, ZSCAN9, ZSWIM1, ZSWIM3, ZSWIM4, ZSWIM5, ZSWIM6, ZSWIM7, ZSWIM8, ZSWIM9, ZUP1, ZW10, ZWILCH, ZWINT,
ZXDC, ZYG11A, ZYG11B, ZYX, ZZEF1, ZZZ3
